GO term: regulation of mitochondrial fusion
Species: Bos taurus
Database: Gene Ontology annotations
Description: Any process that modulates the frequency, rate or extent of merging of two or more mitochondria within a cell to form a single compartment.
Identifier: GO:0010635
Parent terms: is a regulation of mitochondrion organization; is a regulation of anatomical structure morphogenesis
Regulates: regulates mitochondrial fusion
Child terms with annotated genes: positive regulation of mitochondrial fusion (2); negative regulation of mitochondrial fusion (6)
Aspect: biological process
Evidence codes: IEA electronic annotation; ISS sequence or structural similarity

Genes annotated directly (1):
- MTCH2 (mitochondrial carrier 2): involved in, ISS; IEA

Further genes annotated to more specific terms (8):
MSTO1, MISO1, YME1L1, OMA1, TFRC, ADCK1, VAT1, MUL1
